Organism: Arabidopsis thaliana
Source: Gene Ontology annotations
Aspect: biological process
Evidence codes: IBA biological aspect of ancestor; IDA direct assay

Genes annotated directly (2):
- NAT12 (nucleobase-ascorbate transporter 12): acts upstream of or within, IDA PMID:25135661 | involved in, IBA
- PDE135 (Xanthine/uracil permease family protein): acts upstream of or within, IDA PMID:25135661 | involved in, IBA

GO term: guanine import across plasma membrane
The directed movement of guanine from outside of a cell, across the plasma membrane and into the cytosol.
Identifier: GO:0098710
Synonyms: guanine import into cell
Parent terms: is a import across plasma membrane; is a guanine transmembrane transport
